Organism: Homo sapiens
Source: Harmonizome dataset TargetScan Predicted Nonconserved microRNA Targets
Set type: microRNA
Association: target gene-microRNA associations predicted using nonconserved miRNA seed sequences
Measurement: association by computational motif search

Genes (519):
RFESD, PRLR, TMPRSS4, EIF4G3, XKR4, FBLN1, LMBRD1, WLS, MRPS21, FER1L6, SLC25A36, BNIP2, PCK1, EBF3, GJB2, RUNDC3B, SATL1, SHOX2, RIPK3, TNS1, IMMP2L, PRPS2, IFT80, KRT6C, AGT,
NIT2, GINM1, C22orf46P, CACNA2D4, MFAP3L, GALK1, ZG16, MOGAT3, ZNF540, ITGA2B, KCNS1, CARINH, NAALADL2, CLTCL1, P2RY1, MCAM, ESYT1, CDH5, CD209, FAM171B, SUMF2, STK36, TMC8, GFRAL, PRKAA2,
SMO, KCNIP3, FAM120C, WDHD1, KRTAP4-12, MRPL42, ARHGAP31, TMEM100, TMT1B, YDJC, CRELD1, DBR1, FAS, THBS1, ZNF416, MUL1, CDK2AP1, TRPC5, C1orf74, SPATA31H1, TAF11, NCOA4, MBLAC1, EIF2B3, FRYL,
IDI2, LAPTM5, MINDY4, LZTR1, CD274, ST14, TCHH, NECAB3, KIF1B, KRTAP4-2, CD300LF, KRR1, IFI6, CCDC34, TNNC1, DNAJC24, TRA2B, VMA12, ZNF365, TSPAN6, GPR137C, CREB5, PRRG3, ZNF398, CLEC4M,
SH2D4A, DNAI2, KCNC4, DEPDC5, PVRIG, OR11A1, SCN4A, CRLS1, ZC3H12A, ACACB, BAGE2, CA13, BAGE3, KLHL30, PTPRJ, NACC2, CNTD1, TTC38, RAB11FIP4, NBPF14, PCNT, SLC27A4, NRIP3, MFAP4, RABEP2,
MTM1, TESK1, DBF4B, RELT, IDO2, SOCS3, LEPROTL1, SLC6A15, NUCB1, KLHL20, MAP3K8, ZNF621, SHISAL1, PLPP5, NMT2, S100B, ATP6V1C2, UMPS, CAP2, DGKA, ZNF251, CSF3, PATZ1, ZDHHC16, CNGA2,
LRRC20, PIF1, LRRC8C, ANXA9, FBXO10, SIRPB1, ADAM15, NT5E, GDAP1, KRT77, SPP2, PGLYRP4, M1AP, NUPR1, CASTOR1, DDA1, ATRX, WDR1, EXOG, PSMD8, PMP22, SASH3, HLA-DPB1, NBPF3, FAM43B,
ZFP62, CD74, DTL, TMUB1, NBPF15, PRY2, BAGE4, CAMK1G, FAM180B, HMGN4, CLDN18, ERLIN2, PTOV1, GGCX, UBXN6, USP40, RHD, RAB38, PBOV1, PRY, RMI1, ADH5, BAGE5, PAK5, SH3BP2,
PTPRQ, RASSF4, KIF24, ERC1, ATP6V1C1, PPP1R3G, NCOA2, RAB39A, F2RL2, HIF3A, SETD1B, NOG, EFHC1, VNN1, MRGPRF, CAPZB, ZNF134, DLGAP1, ZNF329, TRAPPC2, PARP11, B3GNT6, CIB2, NES, PWWP3B,
SLC8A1, GIN1, COX6B2, RCOR3, ASB16, ACRV1, SLC30A2, SIRPB2, MATCAP2, KCTD2, QRICH1, PIANP, ZSCAN29, MED24, GCLM, CD6, ATP6V0D2, COL23A1, IL1RN, EEF2KMT, DZIP1, THRB, THY1, TACR3, TMEM119,
ZNF396, MAPDA, ARLN, TMEM25, DZIP3, SERTM1, FAM86C1P, PYROXD2, TMEM26, SPATA32, PALD1, DAG1, NMD3, PIP5K1A, GIT2, TMEM168, TESMIN, TRERF1, TENT5B, SLC26A1, PDE4B, SALL2, PPP5D1P, STPG1, AFF3,
NEDD9, SYTL5, TIMM10B, ZBTB39, FCRLA, PCDHB11, PRR3, GNAT1, BNIP5, CENPP, DHCR24, ZNF33B, CLIP3, IFT70A, HEMK2, RAD18, DUSP16, BAK1, ZNF337, NBPF11, DVL3, ZNF782, TRABD2B, NKX3-2, TRIOBP,
TMED2, ITPRIP, ATP13A3, POLR3F, MAN2A2, DIAPH1, TGFA, KRT6A, RNASEH2C, CERS5, ZNF185, MPL, MFN1, FLI1, SLC5A5, MGST2, COX18, FBXW8, TAFA2, SPPL2B, WWP2, RNF214, HSPB7, PIK3CD, PLXNA3,
RPL23A, CLLU1, LTA, NDUFA2, SCAMP4, PRSS22, XKR5, ATP2A2, MRPL35, NR6A1, EVC, DNAAF19, SVEP1, TMEM95, RSL1D1, HK1, PLET1, RGS7, KBTBD2, DCP2, DOCK8-AS1, COX10, RBM17, BTN2A2, SCP2,
SAMHD1, TKFC, CUX2, CD300LB, LYZL6, PLIN5, ZNF488, RPL27A, MAP7D2, HR, ZNF557, MCCC1, C1orf116, VANGL2, TAF5L, ZNF320, MACROH2A2, ERAS, P2RY8, TBCEL, PIP5K1C, TNFRSF1B, DENND1B, P2RX1, CXADR,
GOLGA6L1, KIF1A, LRRC38, MTMR7, DEPDC1, CHRNA3, KRT8, RERG, GNPDA1, SLA2, WDR76, SYDE1, TSPAN13, PGAM5, BCDIN3D, SETD5, COLEC10, NCOA1, CCN4, PLAGL2, ZNF664, PFKFB3, NYX, HYAL4, GLI3,
ATP6V0E1, TMEM106B, STKLD1, COL21A1, HECTD3, ZDHHC5, MOB3C, KCTD15, EPHA1, DLGAP2, GRAPL, C11orf21, CTIF, PNPLA1, DDX17, GOLGA6L6, PIPOX, ISCA2, SLC30A8, PML, MS4A4A, CD300LG, CYP8B1, MIDN, DDIT4L,
KANK2, AMOTL1, TFRC, SEC14L2, SH2D3C, ABCD1, CIAO1, TRIM62, CCDC141, SLC16A2, M6PR, EDDM3B, OR12D3, DNAJC5G, TSC22D1, TLR6, DGKQ, TGM4, PRPF38A, MYSM1, DND1, ZNF765, ROBO4, ZNF367, RANBP17,
TTC22, CPN2, ADCY2, LDB1, ECE1, PLA2G4E, NPR3, LOC100287036, LDLRAD3, SLC46A3, STOM, COQ10A, ZNF649, ALDH7A1, TTC1, CDK2, IMPDH1, ZNF829, EXOSC6, VCAN, TEX35, ENSA, LY9, KRTAP17-1, DAXX,
TMEM8B, RCN3, AASDHPPT, BNC2, TNKS, SMC1A, RPL15, CPNE6, BTBD7, HYI, ZNF69, POMGNT2, SLC28A1, SH3BGRL2, PCBP4, LILRB4, CDRT4, PKIA, XBP1, MMP28, TRIM14, DGKB, SIX1, ZMYND10, DDB2,
TVP23C-CDRT4, PADI1, CACNG1, UBL7, CACNB1, SLC6A2, XRN1, ZNF750, LYSMD4, DNAJC9, FOSL1, FCGR1A, SLC34A1, SDR9C7, L3MBTL2, LZTS1, RASAL1, CCDC121, TUBB

Gene set: hsa-miR-4443
Link: http://www.targetscan.org/cgi-bin/targetscan/vert_70/targetscan.cgi?mirg=hsa-miR-4443
